GO term: leukocyte differentiation
Species: Homo sapiens
Database: Gene Ontology annotations
Description: The process in which a relatively unspecialized hemopoietic precursor cell acquires the specialized features of a leukocyte. A leukocyte is an achromatic cell of the myeloid or lymphoid lineages capable of ameboid movement, found in blood or other tissue.
Identifier: GO:0002521
Synonyms: immune cell differentiation; leucocyte differentiation
Parent terms: is a cell differentiation; part of hemopoiesis
Child terms with annotated genes: myeloid leukocyte differentiation (116); mononuclear cell differentiation (278)
Aspect: biological process
Further genes annotated only to more specific terms: 320
Evidence codes: IBA biological aspect of ancestor; IEA electronic annotation; IMP mutant phenotype

Genes annotated directly (4):
- ZFPM1 (zinc finger protein, FOG family member 1): involved in, IEA
- RRAS (RAS related): involved in, IMP PMID:24705357
- TOX (thymocyte selection associated high mobility group box): involved in, IBA
- TET2 (tet methylcytosine dioxygenase 2): involved in, IMP PMID:32518946
